# Schwannoma

Organism: Homo sapiens
Source: PanelApp Australia gene panels (green: diagnostic grade; amber: borderline; red: low evidence)

This panel contains genes associated with schwannoma. Only ‘Green’ genes should be tested and analysed for clinical testing, as they have sufficient peer-reviewed published evidence of association with schwannoma and are clinically actionable for diagnostic and/or predictive genetic testing. Ensure testing includes copy number variant (CNV) analysis, as CNVs contribute to a clinically significant proportion of pathogenic variants associated with familial risk of cancer. This panel has been compared against the Genomics England PanelApp and aligned with any assessments by ClinGen. This panel has been developed under the guidance of experts in cancer genetics (Dr Helen Mar Fan and Dr Nicola Poplawski).

Genes on the panel (7):
- NF1 (neurofibromin 1): green, (monoallelic; Schwannoma, MONDO:0002546; Neurofibromatosis type 1, MONDO:0018975)
- LZTR1 (leucine zipper like post translational regulator 1): green, (monoallelic; Schwannoma, MONDO:0002546; Schwannomatosis 2, MONDO:0014299) PMID:24362817 PMID:29517885
- DGCR8 (DGCR8 microprocessor complex subunit): red, (monoallelic; Schwannoma, MONDO:0002546; Early-onset multinodular goiter and schwannomatosis, no MIM#)
- NF2 (NF2, moesin-ezrin-radixin like (MERLIN) tumor suppressor): green, (monoallelic; Schwannoma, MONDO:0002546; Neurofibromatosis type 2, MONDO:0007039)
- PRKAR1A (protein kinase cAMP-dependent type I regulatory subunit alpha): green, (monoallelic; Schwannoma, MONDO:0002546; Carney complex type 1, MONDO:0008057)
- SMARCB1 (SWI/SNF related BAF chromatin remodeling complex subunit B1): green, (monoallelic; Schwannoma, MONDO:0002546; Schwannomatosis 1, MONDO:0024517)
- SMARCA4 (SWI/SNF related BAF chromatin remodeling complex subunit ATPase 4): red, (monoallelic; Schwannoma, MONDO:0002546; Rhabdoid tumor predisposition syndrome 2, MONDO:0013224)

Parent terms: is a Cancer Predisposition
